Disease: Reactive Attachment Disorder
Species: Rattus norvegicus
Database: Rat Genome Database disease ontology annotations
Description: Markedly disturbed and developmentally inappropriate social relatedness that begins before age 5 and is associated with grossly pathological child care. The child may persistently fail to initiate and respond to social interactions in a developmentally appropriate way (inhibited type) or there may be a pattern of diffuse attachments with nondiscriminate sociability (disinhibited type). (From DSM-V)
Identifier: DOID:9007872
Synonyms: Reactive Attachment Disorders
Parent terms: is a Neurodevelopmental Disorders
Evidence codes: ISO sequence orthology

Genes annotated directly (1):
- Drd4 (dopamine receptor D4): susceptibility, ISO PMID:11126393
